Organism: Homo sapiens
Source: Gene Ontology annotations
Aspect: biological process
Evidence codes: IEA electronic annotation; ISS sequence or structural similarity

Genes annotated directly (2):
- SIX4 (SIX homeobox 4): involved in, ISS; IEA
- SIX1 (SIX homeobox 1): involved in, IEA

GO term: myotome development
The progression of the myotome over time, from its formation to the mature structure. The myotome is the portion of the somite that will give rise to muscle.
Identifier: GO:0061055
Parent terms: is a animal gross anatomical part developmental process; part of somite development
